Organism: Homo sapiens
Source: MSigDB 2026.2.Hs, Human Phenotype Ontology

Members (691):
SGSM3, TIMMDC1, TNNI3, NEK10, RSPH4A, FOXP3, POLD1, FKBP6, FAT4, KATNIP, AP3D1, MYL2, NFKB1, SMARCB1, ARSL, IL17RC, UNG, SLC1A4, FOXP2, GNS, CD79B, CLPB, TSC1, HACD1, RNH1,
CLCA4, WASHC5, MYO5A, CD3G, NCF2, TBC1D24, COL6A2, RFXAP, PIK3CD, RSPH1, IKZF2, SETBP1, SMN1, ITGA3, CLIP2, MSN, IL21R, MKRN3, ODAD1, HYDIN, FLNC, PNP, KCNJ6, H4C3, ZNF341,
NELFA, SMARCE1, TPP2, FOXJ1, RAG1, ABCA12, UNC13A, ECM1, GATA2, CFAP54, UGP2, TCTN3, LDB3, LTBP1, SIM1, NBN, IRF2BP2, PRTN3, GUSB, RNF168, B3GALT6, SCN1B, DOCK2, DPM2, INPPL1,
ATP6V0A2, LYST, TAPBP, NDC1, DKC1, SLC52A3, ARHGEF1, SPEF2, C3, NFKBIA, STING1, FBXW7, SLC32A1, IL27RA, XPO1, PLP1, TRIM37, RAI1, POLE, EXTL3, XIAP, SIAH1, CORO1A, SATB1, RNU4-2,
MAU2, RAC2, CSPP1, NPM1, UMPS, DSG1, ITGAV, AP3B1, NUP214, MCIDAS, RFC2, SLC26A9, TNFRSF11A, SMARCC2, GLB1, ACD, GCLC, EDARADD, PLCG2, AASS, ALG12, MANBA, CCNO, TNFSF11, PNKP,
CIROZ, PARN, HMOX1, COLQ, HELLS, JAK3, PURA, CR2, ADNP, ASXL1, ERCC2, MYPN, TRAF3, DRC1, NME8, DOCK11, IL17RA, FBXO11, LRRC56, CLCN7, NOP10, TP73, NEUROD2, IL10RB, DOT1L,
TAFAZZIN, RFT1, OSTM1, CARS1, MESP2, RELB, PEPD, GNPTAB, NME5, MASP2, CCDC22, IGKC, SASH3, ITCH, ADA2, VARS1, TRIP4, TBL2, PPP1R21, GAS2L2, MYL9, DNAAF2, TNFRSF9, SCN10A, SELENON,
DYM, ZAP70, STIM1, IL7R, ARID1B, IKBKG, FLT3LG, RHOBTB2, TPM2, TRAC, CCBE1, HLA-DPA1, NFASC, MAP3K14, IVNS1ABP, SFTPC, KPTN, IL2RA, GRIA1, CHAMP1, STK36, PYROXD1, RNF125, ADAMTS3, SCNN1B,
AICDA, NDUFC2, CDCA7, ELFN1, EFEMP2, SLC25A22, TFRC, CLXN, DZIP1L, FLNA, SREBF1, PWRN1, POLD3, NAE1, KAT6B, G6PC3, LMNB1, IFIH1, SNORD116-1, GTF2H5, PTCRA, DYNC2I2, EXOSC9, SNX10, GLUL,
CCDC39, COL6A1, CHRM3, TBX1, TPM3, LIG4, CAVIN1, CASP8, IRAK4, SGSH, OAS1, SMARCA4, UFC1, DNAH9, MTM1, CYBA, SMARCA2, DPF2, TRAF3IP2, IKZF1, BIRC3, CPLX1, PLD4, SEC61A1, CEACAM6,
TONSL, COL4A6, ELF4, ICOSLG, RMP64, CASK, TARS1, BCL10, PLG, IL2RG, PLOD1, DNAI1, P4HA2, USB1, MED16, GRIN1, SPTBN4, POLR2A, SLC35C1, MAP3K20, DST, CREBBP, TNFRSF13C, IKBKB, IL6R,
DIP2B, IER3IP1, EDNRA, BUD23, GLI3, STAT5B, SERPINH1, FMO3, ODAD2, SMARCD1, HGSNAT, FCHO1, ALB, RYR1, IFT56, LAMTOR2, OFD1, GRM7, ROR2, STX3, MDM4, RTEL1, SRP19, SCNN1G, CYBC1,
SNRPN, COG4, CD27, CTNNBL1, SCN11A, LCK, ZNHIT3, EHMT1, CIITA, NPAP1, RBMX, WRAP53, SMPD1, MS4A1, COL13A1, GMNN, GBA1, KMT2D, MCM4, LAMB2, CFI, GFI1, TRPS1, PSMB8, DNAI2,
CD3E, BAZ1B, DCTN4, GEMIN4, PIK3R1, CARMIL2, NXN, WDR83OS, ASAH1, LRRC8A, CD55, GTF2I, DNAH11, RSPH9, NGLY1, TRIM8, CEBPE, ARPC1B, SLC11A1, RNU6ATAC, TCF3, DPYSL5, NHEJ1, BORCS8, CARD11,
TTC12, STAT6, SOX9, ERCC3, DBR1, MDFIC, BACH2, C1QB, RFX5, TBCD, TMCO1, FOXN1, METTL27, CFTR, DNAAF11, KIAA0586, TRAIP, LRBA, TSC2, RAP1B, PRKDC, MYSM1, AGR2, DPP9, WDR19,
PIGQ, TCIRG1, CD3D, IGHM, ADA, AGA, CD81, RNF113A, DNAL1, SCNN1A, DNAAF5, CD4, PAK2, HFE, SLC9A3, NFIX, RFX7, FOXP1, ZNF668, SCN2A, CFAP300, IL2RB, CD79A, DMXL2, FUCA1,
STAT3, RAC1, PET117, LEPR, IFT122, MRAP, SP110, KAT6A, LETM1, PIGP, TTC7A, DNAH1, MAGEL2, STK4, COL5A2, DRC2, CILK1, FLI1, FCN3, DOCK8, DNAAF3, OCA2, TM2D3, SLC46A1, GNAO1,
TASP1, DAW1, IFT140, BCR, POLA1, IDS, SPAG1, NRAS, PSAP, RSPH3, BCL11A, MTHFD1, SDCCAG8, NSD2, MBTPS2, CXCR4, DDX59, IGHG2, COG6, JAGN1, ICOS, TYMS, TBX6, RPGR, NHP2,
ARPC5, DNAJC30, H4C5, ELANE, POGZ, PCNT, CARD10, ATM, GALNS, UHRF1, SIK1, IDUA, MYD88, FBXO28, PKP1, IRF1, COL4A5, MYH3, CFAP221, SCN9A, KCNN4, SLC16A2, TBC1D23, TLL1, FBLN5,
DNAAF6, BLNK, USP9X, ARID1A, LTBP4, NDN, CACNA1B, INPP4A, MAN2B2, RUNX2, DDR2, ARSB, IDH1, FUT8, TNFRSF1A, IL17F, COL5A1, TBCE, IRF8, ARX, CRKL, KDM5C, MEGF10, VPS51, CTC1,
NAGLU, CFAP298, SLC19A1, DNAAF4, CD247, PTPN22, NOTCH2, UBE2A, CLEC7A, HPS6, RAB3GAP2, MAPK1, SOX11, TOM1, TECPR2, PSMD12, CTLA4, TET2, ITGA7, SOX4, ZMYND10, ERCC6, CTSC, ELN, MECP2,
DONSON, MAGT1, SLC26A2, MGP, HCK, SHROOM4, ZNFX1, MALT1, DRC4, UQCRH, MIF, NCF1, TRIP11, NCF4, CTBP1, VPS35L, SAMD9L, TYK2, DNMT3B, SH2D1A, SOCS1, B2M, CD19, FCGR2A, ACTA1,
UNC119, SLC4A10, VPS33A, LAMA2, TCEAL1, SLC29A3, COL11A2, KRT5, MOCS3, CYBB, BLM, ARID2, EP300, LEP, STX1A, ELP1, TERC, PCGF2, NFE2L2, PHIP, CTCF, WAS, LIMK1, TMEM63B, IRF4,
OCRL, COPZ1, TNFRSF13B, ODAD4, RIPK1, TGFB1, NFKB2, TMEM94, GAA, TBK1, HLA-DPB1, RAG2, ORC6, PRKCD, GTF2IRD2, HYOU1, PWAR1, SLC41A1, PGM3, IL6ST, IGLL1, SLC6A14, CFAP410, CD40LG, MPLKIP,
FCGR3A, TAOK1, ISCA2, MED25, TAP1, AARS1, SH3KBP1, DNAAF19, PIGG, GORAB, ALMS1, FCSK, STAT1, GFM2, TMEM270, LAT, CCDC40, TOP2B, REL, GTF2IRD1, VPS37D, DNAJB13, DNAH5, LGI1, WDR1,
CACNA1E, SUCLG1, HLA-DRB1, RNU4ATAC, REEP1, TINF2, BRWD1, CBLB, ZBTB24, ODAD3, EIF4H, PIK3CG, SMARCD2, CFAP74, SNORD115-1, ACBD6, DLL3, NKX2-1, SLC37A4, TNNT2, CD8A, ITPR3, DCLRE1C, RFXANK, PLVAP,
PEX5, BTK, ERF, LIG1, HERC2, SERPINA1, PKHD1, KCNA1, ZBTB7A, DNAAF1, WDR35, GTF2E2, AK2, EGFR, USP26, UBA2, STXBP2, PRPS1, IGBP1, NECTIN1, SPI1, RASGRP1, MIR140, DEPDC5, EPG5,
CDKL5, MGAT2, SPINK5, DNAH7, TAP2, IL21, TSHZ3, HLA-B, CEACAM3, ACP5, ALPL, KIF20A, WAC, TERT, POLR3A, GSTM3

Gene set: HP_RECURRENT_RESPIRATORY_INFECTIONS
Recurrent respiratory infections. An increased susceptibility to respiratory infections as manifested by a history of recurrent respiratory infections. [https://orcid.org/0000-0002-0736-9199]
Exact source: HP:0002205
